microRNA set: collagen type IX trimer (GO:0005594)
Species: Mus musculus
Database: miEAA, GO Annotations indirect mature

microRNAs (2):
mmu-miR-30e-5p, mmu-miR-340-5p
